GO term: glucuronosyltransferase activity
Species: Drosophila melanogaster
Database: Gene Ontology annotations
Description: Catalysis of the reaction: glucuronate acceptor + UDP-alpha-D-glucuronate = acceptor beta-D-glucuronoside + H+ + UDP.
Identifier: GO:0015020
Parent terms: is a UDP-glycosyltransferase activity; is a hexosyltransferase activity
Child terms with annotated genes: galactosylgalactosylxylosylprotein 3-beta-glucuronosyltransferase activity (3); N-acetyllactosamine beta-1,3-glucuronosyltransferase activity (2); asioloorosomucoid beta-1,3-glucuronosyltransferase activity (2); galactosyl beta-1,3 N-acetylgalactosamine beta-1,3-glucuronosyltransferase activity (2); N-acetylglucosaminyl-proteoglycan 4-beta-glucuronosyltransferase activity (2); N-acetylgalactosaminyl-proteoglycan 3-beta-glucuronosyltransferase activity (2)
Aspect: molecular function
Evidence codes: IBA biological aspect of ancestor; IDA direct assay; IEA electronic annotation; ISS sequence or structural similarity

Genes annotated directly (6):
- CG3253 (uncharacterized protein): enables, IEA; ISS; IBA
- CG11149 (uncharacterized protein): enables, ISS
- CG9171 (uncharacterized protein): enables, ISS
- ttv (tout-velu): enables, IEA; IBA
- CG15483 (uncharacterized protein): enables, ISS
- GlcAT-S (Glucuronyltransferase S): enables, IDA PMID:26751495

Genes annotated directly: enables, IEA (16):
- Ugt302K1 (UDP-glycosyltransferase family 302 member K1)
- Ugt35E1 (UDP-glycosyltransferase family 35 member E1)
- Ugt36D1 (UDP-glycosyltransferase family 36 member D1)
- Ugt49C1 (UDP-glycosyltransferase family 49 member C1)
- Ugt35C1 (UDP-glycosyltransferase family 35 member C1)
- Ugt50B3 (UDP-glycosyltransferase family 50 member B3)
- Ugt35D1 (UDP-glycosyltransferase family 35 member D1)
- Ugt303A1 (UDP-glycosyltransferase family 303 member A1)
- Ugt49B2 (UDP-glycosyltransferase family 49 member B2)
- Ugt301D1 (UDP-glycosyltransferase family 301 member D1)
- Ugt49B1 (UDP-glycosyltransferase family 49 member B1)
- Ugt36E1 (UDP-glycosyltransferase family 36 member E1)
- Ugt36F1 (UDP-glycosyltransferase family 36 member F1)
- sotv (sister of tout-velu)
- Ugt302E1 (UDP-glycosyltransferase family 302 member E1)
- Ugt35B1 (UDP-glycosyltransferase family 35 member B1)

Further genes annotated to more specific terms (4):
Chpf, Chsy, GlcAT-P, GlcAT-I
